Organism: Mus musculus
Source: Alliance of Genome Resources curated wild-type expression
Aspect: anatomical structure

Genes expressed here (18):
- Htra1 (HtrA serine peptidase 1): (TS21, RNA in situ)
- Kdr (kinase insert domain protein receptor): (TS24, knock-in reporter) PMID:20848132; (TS21, knock-in reporter) PMID:20848132; 2 more
- Foxs1 (forkhead box S1): (TS22, RNA in situ) PMID:18288644
- Acta2 (actin alpha 2, smooth muscle, aorta): (TS21, immunohistochemistry) PMID:35317954
- Tgfbr3 (transforming growth factor, beta receptor III): (TS21, immunohistochemistry) PMID:18236212
- Cldn5 (claudin 5): (TS21, RNA in situ)
- Hbb-bh1 (hemoglobin Z, beta-like embryonic chain): (TS21, RNA in situ)
- Fbn1 (fibrillin 1): (TS21, RNA in situ)
- Tmem100 (transmembrane protein 100): (TS23, RNA in situ)
- Myh11 (myosin, heavy polypeptide 11, smooth muscle): (TS28, RNA in situ)
- Tmem255a (transmembrane protein 255A): (TS21, RNA in situ)
- Myl9 (myosin, light polypeptide 9, regulatory): (TS21, RNA in situ)
- Efna1 (ephrin A1): (TS21, RNA in situ)
- Trpc3 (transient receptor potential cation channel, subfamily C, member 3): (TS20, immunohistochemistry) PMID:38425503; (TS21, immunohistochemistry) PMID:38425503; 2 more
- Prss23 (serine protease 23): (TS21, RNA in situ)
- Dkk1 (dickkopf WNT signaling pathway inhibitor 1): (TS21, RNA in situ)
- Klhl4 (kelch-like 4): (TS21, RNA in situ)
- Pecam1 (platelet/endothelial cell adhesion molecule 1): (TS22, immunohistochemistry) PMID:18288644; (TS20, immunohistochemistry) PMID:15581876; 2 more

Structure: coelomic vessel
Identifier: EMAPA:29122
Parent terms: part of developing vasculature of testis; part of vasculature of testis
